# Spondyloenchondrodysplasia

Organism: Homo sapiens
Source: Orphanet rare diseases and associated genes

Spondyloenchondrodysplasia (SPENCD) is a very rare genetic skeletal dysplasia characterized clinically by skeletal anomalies (short stature, platyspondyly, short broad ilia) and enchondromas in the long bones or pelvis. SPENCD may have a heterogeneous clinical spectrum with neurological involvement (spasticity, intellectual disability and cerebral calcifications) or autoimmune manifestations, such as immune thrombocytopenic purpura, systemic lupus erythematosus hemolytic anemia and thyroiditis.

Associated genes (1):
- ACP5 (acid phosphatase 5, tartrate resistant): disease-causing germline mutation(s), PMID:21217755 PMID:21217752

Identifier: ORPHA:1855
Parent terms: is a Spondylometaphyseal dysplasia; is a Type 1 interferonopathy; is a Type 1 interferonopathy of childhood
